# proteolysis (GO:0006508)

Organism: Mus musculus
Source: miEAA, GO Annotations indirect mature

microRNAs (206):
mmu-let-7a-5p mmu-let-7b-5p mmu-let-7c-5p mmu-let-7d-5p mmu-let-7e-5p mmu-let-7f-5p mmu-let-7g-5p mmu-let-7i-5p mmu-miR-10a-5p mmu-miR-10b-5p mmu-miR-1187 mmu-miR-1188-5p mmu-miR-1192 mmu-miR-1195 mmu-miR-1198-5p mmu-miR-1199-5p mmu-miR-124-3p mmu-miR-125a-3p mmu-miR-129-1-3p mmu-miR-129-2-3p mmu-miR-129-5p mmu-miR-132-3p mmu-miR-133a-3p mmu-miR-135a-5p mmu-miR-135b-5p
mmu-miR-136-5p mmu-miR-139-5p mmu-miR-140-5p mmu-miR-142a-5p mmu-miR-149-5p mmu-miR-150-5p mmu-miR-15a-5p mmu-miR-17-5p mmu-miR-181a-5p mmu-miR-181b-5p mmu-miR-181c-5p mmu-miR-181d-5p mmu-miR-185-5p mmu-miR-186-5p mmu-miR-188-3p mmu-miR-1892 mmu-miR-1894-5p mmu-miR-1896 mmu-miR-1903 mmu-miR-1905 mmu-miR-190a-5p mmu-miR-1912-3p mmu-miR-1927 mmu-miR-1933-3p mmu-miR-1953
mmu-miR-195a-5p mmu-miR-1961 mmu-miR-1970 mmu-miR-19b-3p mmu-miR-1b-5p mmu-miR-204-5p mmu-miR-211-5p mmu-miR-212-3p mmu-miR-214-3p mmu-miR-21a-5p mmu-miR-223-3p mmu-miR-23a-5p mmu-miR-24-3p mmu-miR-26a-5p mmu-miR-28b mmu-miR-28c mmu-miR-290a-5p mmu-miR-292a-5p mmu-miR-296-3p mmu-miR-297a-5p mmu-miR-297b-3p mmu-miR-297b-5p mmu-miR-297c-5p mmu-miR-298-5p mmu-miR-29a-3p
mmu-miR-29b-3p mmu-miR-29c-3p mmu-miR-301b-3p mmu-miR-3057-3p mmu-miR-3060-3p mmu-miR-3064-5p mmu-miR-3065-5p mmu-miR-3074-2-3p mmu-miR-3076-3p mmu-miR-3082-5p mmu-miR-3083-5p mmu-miR-3085-3p mmu-miR-3087-3p mmu-miR-3089-5p mmu-miR-3092-3p mmu-miR-3094-5p mmu-miR-3095-5p mmu-miR-30e-5p mmu-miR-3100-5p mmu-miR-3103-3p mmu-miR-3106-5p mmu-miR-320-3p mmu-miR-324-3p mmu-miR-324-5p mmu-miR-328-3p
mmu-miR-329-3p mmu-miR-335-3p mmu-miR-338-3p mmu-miR-339-5p mmu-miR-340-5p mmu-miR-342-3p mmu-miR-343 mmu-miR-344d-3p mmu-miR-344e-3p mmu-miR-3470a mmu-miR-3470b mmu-miR-3471 mmu-miR-3473a mmu-miR-3473b mmu-miR-3473c mmu-miR-34a-5p mmu-miR-34b-5p mmu-miR-34c-5p mmu-miR-362-3p mmu-miR-362-5p mmu-miR-363-5p mmu-miR-370-3p mmu-miR-376c-3p mmu-miR-377-3p mmu-miR-381-3p
mmu-miR-3970 mmu-miR-3971 mmu-miR-410-3p mmu-miR-411-5p mmu-miR-425-5p mmu-miR-431-5p mmu-miR-434-3p mmu-miR-449a-5p mmu-miR-449b mmu-miR-449c-5p mmu-miR-450b-3p mmu-miR-466a-3p mmu-miR-466a-5p mmu-miR-466b-3p mmu-miR-466c-3p mmu-miR-466d-3p mmu-miR-466d-5p mmu-miR-466e-3p mmu-miR-466e-5p mmu-miR-466f-3p mmu-miR-466g mmu-miR-466h-5p mmu-miR-466i-3p mmu-miR-466i-5p mmu-miR-466j
mmu-miR-466k mmu-miR-466l-5p mmu-miR-466m-3p mmu-miR-466m-5p mmu-miR-466n-5p mmu-miR-466o-3p mmu-miR-466p-3p mmu-miR-466p-5p mmu-miR-466q mmu-miR-467f mmu-miR-467g mmu-miR-495-3p mmu-miR-503-5p mmu-miR-504-5p mmu-miR-5101 mmu-miR-511-3p mmu-miR-5113 mmu-miR-5119 mmu-miR-5120 mmu-miR-5123 mmu-miR-5125 mmu-miR-5127 mmu-miR-5133 mmu-miR-5135 mmu-miR-532-3p
mmu-miR-539-3p mmu-miR-541-5p mmu-miR-546 mmu-miR-574-5p mmu-miR-590-3p mmu-miR-599 mmu-miR-665-3p mmu-miR-669c-3p mmu-miR-669e-5p mmu-miR-669f-3p mmu-miR-669m-5p mmu-miR-672-3p mmu-miR-687 mmu-miR-692 mmu-miR-703 mmu-miR-706 mmu-miR-709 mmu-miR-712-5p mmu-miR-743a-3p mmu-miR-743b-3p mmu-miR-758-3p mmu-miR-759 mmu-miR-760-3p mmu-miR-761 mmu-miR-7b-5p
mmu-miR-804 mmu-miR-874-3p mmu-miR-876-5p mmu-miR-882 mmu-miR-9-5p mmu-miR-98-5p
